NONHSAG004543
Homo sapiens, miEAA, NPInter mature

microRNAs (3):
hsa-miR-216a-3p, hsa-miR-224-5p, hsa-miR-4782-5p
